# Dyscalculia

Organism: Homo sapiens
Source: Harmonizome dataset DisGeNET Gene-Disease Associations
Set type: disease
Association: gene-disease associations curated from genetic association studies
Measurement: genetic association by data aggregation from genome-wide association and other genetic association studies

A learning disability involving a math disability can cause such difficulties as learning math concepts (such as quantity, place value, and time), difficulty memorizing math facts, difficulty organizing numbers, and understanding how problems are organized on the page. (Human Disease Ontology, DOID_12568)

Genes (20):
APP, C9orf72, CACNA1A, CHCHD10, CHMP2B, FUS, GRN, HNRNPA1, HNRNPA2B1, MAPT, PNKP, PSEN1, SQSTM1, SRY, TARDBP, TBK1, TERT, TMEM106B, TREM2, VCP

Link: https://www.disgenet.org/browser/0/1/0/C0869474
